Cebpz (CCAAT/enhancer binding protein zeta)
Mus musculus, RegNetwork

Targets (28):
- Wdr36 (WD repeat domain 36)
- Ftsj3 (FtsJ RNA 2'-O-methyltransferase 3)
- Dnttip2 (deoxynucleotidyltransferase, terminal, interacting protein 2)
- Dnajc2 (DnaJ heat shock protein family (Hsp40) member C2)
- Wdr12 (WD repeat domain 12)
- Sdad1 (SDA1 domain containing 1)
- Foxp3 (forkhead box P3)
- Pwp2 (PWP2 periodic tryptophan protein homolog (yeast))
- Gnl2 (guanine nucleotide binding protein nucleolar 2)
- Esf1 (ESF1 nucleolar pre-rRNA processing protein homolog)
- Nop56 (NOP56 ribonucleoprotein)
- Nip7 (NIP7, nucleolar pre-rRNA processing protein)
- Mak16 (MAK16 homolog)
- Rpf1 (ribosome production factor 1 homolog)
- Rpf2 (ribosome production factor 2 homolog)
- Abce1 (ATP-binding cassette, sub-family E member 1)
- Dkc1 (dyskeratosis congenita 1, dyskerin)
- Bms1 (BMS1, ribosome biogenesis factor)
- Sufu (SUFU negative regulator of hedgehog signaling)
- Nop58 (NOP58 ribonucleoprotein)
- Ppan (peter pan homolog)
- Dcaf13 (DDB1 and CUL4 associated factor 13)
- Gnl3 (guanine nucleotide binding protein nucleolar 3)
- Brix1 (BRX1, biogenesis of ribosomes)
- Nop2 (NOP2 nucleolar protein)
- Ssb (small RNA binding exonuclease protection factor La)
- Tsr1 (TSR1 20S rRNA accumulation)
- Gtpbp4 (GTP binding protein 4)
